# enlarged parietal bone

Organism: Mus musculus
Source: Mouse Genome Informatics, Mammalian Phenotype annotations of single-gene genotypes

increased size of the paired membranous bones located between the frontal and occipital bones that are large, curved and quadrilateral in outline, articulate with each other at the midline in the sagittal suture, and form most of the superior and lateral aspects of the cranium

Genes whose perturbation gives this phenotype (4):
- Nell1 (NEL-like 1): Nell1<l7R6-6R>/Nell1<l7R6-6R> PMID:16537572
- Ankrd11 (ankyrin repeat domain 11): Ankrd11<Yod>/Ankrd11<+> PMID:17986521
- Hydin (HYDIN, axonemal central pair apparatus protein): Hydin<hy3>/Hydin<hy3>
- Npr2 (natriuretic peptide receptor 2): Npr2<slw>/Npr2<slw> PMID:17728275

Identifier: MP:0004421
Synonyms: enlarged parietal bones; increased parietal bone size
Parent terms: is a abnormal parietal bone morphology
